# response to muscle stretch

Organism: Homo sapiens
Source: Harmonizome dataset GO Biological Process Annotations 2023
Set type: biological process
Association: gene-biological process associations from curated gene annotations
Measurement: association by literature curation

Any process that results in a change in state or activity of a cell or an organism (in terms of movement, secretion, enzyme production, gene expression, etc.) as a result of a myofibril being extended beyond its slack length. (Gene Ontology, GO_0035994)

Genes (15):
CSRP3 SLC8A1 RYR2 SLC9A1 CAV3 PIK3CA CTNNB1 GSN DMD PTK2 ANKRD1 TTN NPPA TCAP CDH2

Link: http://amigo.geneontology.org/amigo/term/GO_0035994
